# Failure to thrive in infancy

Organism: Homo sapiens
Source: Human Phenotype Ontology gene annotations

Genes with this phenotype in their diseases (133):
- AAAS (aladin WD repeat nucleoporin): Triple A syndrome (ORPHA:869, frequent)
- SCNN1B (sodium channel epithelial 1 subunit beta): Generalized pseudohypoaldosteronism type 1 (ORPHA:171876, frequent)
- MCCC2 (methylcrotonyl-CoA carboxylase subunit 2): 3-methylcrotonyl-CoA carboxylase deficiency (ORPHA:6, frequent)
- MVK (mevalonate kinase): mevalonic aciduria (OMIM:610377, 3/3)
- BUD23 (BUD23 rRNA methyltransferase and ribosome maturation factor): Williams syndrome (ORPHA:904, very frequent)
- ERCC1 (ERCC excision repair 1, endonuclease non-catalytic subunit): cerebrooculofacioskeletal syndrome 4 (OMIM:610758, 1/1)
- JAK3 (Janus kinase 3): T-B+NK- severe combined immunodeficiency due to JAK3 deficiency (ORPHA:35078, occasional)
- COG1 (component of oligomeric golgi complex 1): COG1-congenital disorder of glycosylation (OMIM:611209, 1/1)
- OXCT1 (3-oxoacid CoA-transferase 1): Succinyl-CoA:3-oxoacid CoA transferase deficiency (ORPHA:832, occasional)
- EDN3 (endothelin 3): Hirschsprung disease (ORPHA:388, occasional)
- SNHG14 (small nucleolar RNA host gene 14): Prader-Willi syndrome (OMIM:176270, very frequent)
- FIG4 (FIG4 phosphoinositide 5-phosphatase): Yunis-Varon syndrome (OMIM:216340, 1/2)
- ABCD1 (ATP binding cassette subfamily D member 1): Hirschsprung disease (ORPHA:388, occasional)
- SETBP1 (SET binding protein 1): Schinzel-Giedion syndrome (ORPHA:798, frequent)
- LIMK1 (LIM domain kinase 1): Williams syndrome (ORPHA:904, very frequent)
- RAC2 (Rac family small GTPase 2): immunodeficiency 73c with defective neutrophil chemotaxis and hypogammaglobulinemia (OMIM:618987, 1/2)
- SEMA3D (semaphorin 3D): Hirschsprung disease (ORPHA:388, occasional)
- HBB (hemoglobin subunit beta): Beta-thalassemia major (ORPHA:231214, frequent); Unstable beta globin chain variant disease (ORPHA:231226, occasional)
- GMPPA (GDP-mannose pyrophosphorylase A): Triple A syndrome (ORPHA:869, frequent)
- BAZ1B (bromodomain adjacent to zinc finger domain 1B): Williams syndrome (ORPHA:904, very frequent)
- NRTN (neurturin): Hirschsprung disease (ORPHA:388, occasional)
- MYOD1 (myogenic differentiation 1): myopathy, congenital, with diaphragmatic defects, respiratory insufficiency, and dysmorphic facies (OMIM:618975, 1/1)
- SP110 (SP110 nuclear body protein): Hepatic veno-occlusive disease-immunodeficiency syndrome (ORPHA:79124, frequent)
- METTL27 (methyltransferase like 27): Williams syndrome (ORPHA:904, very frequent)
- MCCC1 (methylcrotonyl-CoA carboxylase subunit 1): 3-methylcrotonyl-CoA carboxylase deficiency (ORPHA:6, frequent)
- COX5A (cytochrome c oxidase subunit 5A): mitochondrial complex IV deficiency, nuclear type 20 (OMIM:619064)
- PUS3 (pseudouridine synthase 3): Severe growth deficiency-strabismus-extensive dermal melanocytosis-intellectual disability syndrome (ORPHA:488627, very frequent)
- SLC35A2 (solute carrier family 35 member A2): SLC35A2-CDG (ORPHA:356961, frequent)
- NPAP1 (nuclear pore associated protein 1): Prader-Willi syndrome (OMIM:176270, very frequent)
- HADHB (hydroxyacyl-CoA dehydrogenase trifunctional multienzyme complex subunit beta): Mitochondrial trifunctional protein deficiency (ORPHA:746, frequent)
- DIAPH1 (diaphanous related formin 1): Progressive microcephaly-seizures-cortical blindness-developmental delay syndrome (ORPHA:477814, occasional)
- GDNF (glial cell derived neurotrophic factor): Hirschsprung disease (ORPHA:388, occasional)
- OTULIN (OTU deubiquitinase with linear linkage specificity): autoinflammation, panniculitis, and dermatosis syndrome, autosomal recessive (OMIM:617099, 3/3)
- RAI1 (retinoic acid induced 1): PMP22-RAI1 contiguous gene duplication syndrome (ORPHA:477817, frequent); Smith-Magenis syndrome (ORPHA:819, frequent)
- MLXIPL (MLX interacting protein like): Williams-Beuren syndrome (OMIM:194050, 70%)
- NSD1 (nuclear receptor binding SET domain protein 1): Deletion 5q35 syndrome (ORPHA:1627, frequent)
- TKFC (triokinase and FMN cyclase): triokinase and FMN cyclase deficiency syndrome (OMIM:618805)
- POLA1 (DNA polymerase alpha 1, catalytic subunit): X-linked reticulate pigmentary disorder (OMIM:301220, 2/2)
- GTF2IRD2 (GTF2I repeat domain containing 2): Williams syndrome (ORPHA:904, very frequent)
- NCF1 (neutrophil cytosolic factor 1): Williams syndrome (ORPHA:904, very frequent)
- NFU1 (NFU1 iron-sulfur cluster scaffold): Multiple mitochondrial dysfunctions syndrome type 1 (ORPHA:401869, frequent)
- ACADSB (acyl-CoA dehydrogenase short/branched chain): 2-methylbutyryl-CoA dehydrogenase deficiency (ORPHA:79157, occasional)
- ENPP1 (ectonucleotide pyrophosphatase/phosphodiesterase 1): Generalized arterial calcification of infancy (ORPHA:51608, occasional)
- TRAPPC11 (trafficking protein particle complex subunit 11): Triple A syndrome (ORPHA:869, frequent)
- MKRN3-AS1 (MKRN3 antisense RNA 1): Prader-Willi syndrome (OMIM:176270, very frequent)
- SPINK5 (serine peptidase inhibitor Kazal type 5): Netherton syndrome (ORPHA:634, occasional)
- SERPINA1 (serpin family A member 1): Alpha-1-antitrypsin deficiency (ORPHA:60, occasional)
- EDNRB (endothelin receptor type B): Hirschsprung disease (ORPHA:388, occasional)
- CRELD1 (CRELD disulfide isomerase 1): Jeffries-Lakhani neurodevelopmental syndrome (OMIM:620771, 6/18)
- RET (ret proto-oncogene): multiple endocrine neoplasia type 2B (OMIM:162300); Hirschsprung disease (ORPHA:388, occasional)
- GTF2I (general transcription factor IIi): Williams syndrome (ORPHA:904, very frequent)
- VPS33B (VPS33B late endosome and lysosome associated): Arthrogryposis-renal dysfunction-cholestasis syndrome (ORPHA:2697, very frequent)
- IL2RA (interleukin 2 receptor subunit alpha): immunodeficiency due to CD25 deficiency (OMIM:606367, 1/1)
- IL1RN (interleukin 1 receptor antagonist): sterile multifocal osteomyelitis with periostitis and pustulosis (OMIM:612852, 2/2)
- YARS1 (tyrosyl-tRNA synthetase 1): neurologic, endocrine, and pancreatic disease, multisystem, infantile-onset 2 (OMIM:619418, 1/2)
- NR0B1 (nuclear receptor subfamily 0 group B member 1): X-linked adrenal hypoplasia congenita (ORPHA:95702, frequent)
- RFC2 (replication factor C subunit 2): Williams syndrome (ORPHA:904, very frequent)
- TOM1 (target of myb1 membrane trafficking protein): immunodeficiency 85 and autoimmunity (OMIM:619510, 1/2)
- HRAS (HRas proto-oncogene, GTPase): Costello syndrome (ORPHA:3071, very frequent)
- SEMA3C (semaphorin 3C): Hirschsprung disease (ORPHA:388, occasional)
- KIF15 (kinesin family member 15): 21q22.11q22.12 microdeletion syndrome (ORPHA:261323, frequent)
- EIF4H (eukaryotic translation initiation factor 4H): Williams syndrome (ORPHA:904, very frequent)
- VIPAS39 (VPS33B interacting protein, apical-basolateral polarity regulator, spe-39 homolog): Arthrogryposis-renal dysfunction-cholestasis syndrome (ORPHA:2697, very frequent)
- DYRK1A (dual specificity tyrosine phosphorylation regulated kinase 1A): DYRK1A-related intellectual disability syndrome due to 21q22.13q22.2 microdeletion (ORPHA:268261, frequent); DYRK1A-related intellectual disability syndrome (OMIM:614104)
- SERAC1 (serine active site containing 1): MEGDEL syndrome (ORPHA:352328, frequent)
- SLC16A2 (solute carrier family 16 member 2): Allan-Herndon-Dudley syndrome (ORPHA:59, frequent)
- HERC2 (HECT and RLD domain containing E3 ubiquitin protein ligase 2): Prader-Willi syndrome (OMIM:176270, very frequent)
- HADHA (hydroxyacyl-CoA dehydrogenase trifunctional multienzyme complex subunit alpha): Mitochondrial trifunctional protein deficiency (ORPHA:746, frequent)
- PSAT1 (phosphoserine aminotransferase 1): Phosphoserine aminotransferase deficiency, infantile/juvenile form (ORPHA:284417, very frequent)
- ECE1 (endothelin converting enzyme 1): Hirschsprung disease (ORPHA:388, occasional)
- VPS13B (vacuolar protein sorting 13 homolog B): Cohen syndrome (ORPHA:193, frequent)
- STAT5B (signal transducer and activator of transcription 5B): Laron syndrome with immunodeficiency (ORPHA:220465, occasional)
- VPS37D (VPS37D subunit of ESCRT-I): Williams syndrome (ORPHA:904, very frequent)
- FOXP1 (forkhead box P1): intellectual disability-severe speech delay-mild dysmorphism syndrome (OMIM:613670, 1/1)
- PWAR1 (Prader Willi/Angelman region RNA 1): Prader-Willi syndrome (OMIM:176270, very frequent)
- TGFB3 (transforming growth factor beta 3): Rienhoff syndrome (OMIM:615582, 1/1)
- CTNS (cystinosin, lysosomal cystine transporter): nephropathic cystinosis (OMIM:219800, 2/2)
- PWRN1 (Prader-Willi region non-protein coding RNA 1): Prader-Willi syndrome (OMIM:176270, very frequent)
- BPTF (bromodomain PHD finger transcription factor): 17q24.2 microdeletion syndrome (ORPHA:529962, frequent)
- TBL2 (transducin beta like 2): Williams syndrome (ORPHA:904, very frequent)
- ABCC6 (ATP binding cassette subfamily C member 6): Generalized arterial calcification of infancy (ORPHA:51608, occasional)
- COXFA4 (cytochrome c oxidase associated subunit FA4): mitochondrial complex IV deficiency, nuclear type 21 (OMIM:619065, 2/4)
- COG4 (component of oligomeric golgi complex 4): COG4-CDG (ORPHA:263501, frequent)
- MAGEL2 (MAGE family member L2): Prader-Willi syndrome (OMIM:176270, very frequent); Schaaf-Yang syndrome (OMIM:615547)
- SON (SON DNA and RNA binding protein): ZTTK syndrome (ORPHA:500150, frequent)
- SNORD115-1 (small nucleolar RNA, C/D box 115-1): Prader-Willi syndrome (OMIM:176270, very frequent)
- SETD2 (SET domain containing 2, histone lysine methyltransferase): Rabin-Pappas syndrome (OMIM:620155, 12/12)
- DNAJC30 (DnaJ heat shock protein family (Hsp40) member C30): Williams syndrome (ORPHA:904, very frequent)
- SLC39A8 (solute carrier family 39 member 8): SLC39A8-CDG (ORPHA:468699, frequent)
- SLC25A13 (solute carrier family 25 member 13): Neonatal intrahepatic cholestasis due to citrin deficiency (ORPHA:247598, frequent)
- LTC4S (leukotriene C4 synthase): Leukotriene C4 Synthase Deficiency (OMIM:614037)
- ITCH (itchy E3 ubiquitin protein ligase): syndromic multisystem autoimmune disease due to ITCH deficiency (OMIM:613385, 10/10); Syndromic multisystem autoimmune disease due to Itch deficiency (ORPHA:228426, very frequent)
- MTO1 (mitochondrial tRNA translation optimization 1): Mitochondrial hypertrophic cardiomyopathy with lactic acidosis due to MTO1 deficiency (ORPHA:314637, frequent)
- FGFR1 (fibroblast growth factor receptor 1): Osteoglosphonic dysplasia (ORPHA:2645, frequent)
- NKX2-5 (NK2 homeobox 5): Deletion 5q35 syndrome (ORPHA:1627, frequent)
- SPOP (speckle type BTB/POZ protein): Nabais Sa-de Vries Syndrome, Type 2 (OMIM:618829, 1/5)
- TINF2 (TERF1 interacting nuclear factor 2): Revesz syndrome (ORPHA:3088, occasional)
- PSMD12 (proteasome 26S subunit, non-ATPase 12): 17q24.2 microdeletion syndrome (ORPHA:529962, frequent)
- COPB2 (coat protein complex I subunit beta 2): microcephaly 19, primary, autosomal recessive (OMIM:617800, 2/2)
- PYGL (glycogen phosphorylase L): glycogen storage disease VI (OMIM:232700)
- SNORD116-1 (small nucleolar RNA, C/D box 116-1): Prader-Willi syndrome (OMIM:176270, very frequent)
- SCNN1G (sodium channel epithelial 1 subunit gamma): Generalized pseudohypoaldosteronism type 1 (ORPHA:171876, frequent)
- SREBF1 (sterol regulatory element binding transcription factor 1): Hirschsprung disease (ORPHA:388, occasional)
- CSF2RA (colony stimulating factor 2 receptor subunit alpha): Hereditary pulmonary alveolar proteinosis (ORPHA:264675, frequent)
- MAP2K2 (mitogen-activated protein kinase kinase 2): Cardiofaciocutaneous syndrome (ORPHA:1340, very frequent)
- ATP7A (ATPase copper transporting alpha): Hirschsprung disease (ORPHA:388, occasional)
- ERBB3 (erb-b2 receptor tyrosine kinase 3): Hirschsprung disease (ORPHA:388, occasional)
- ELN (elastin): Williams syndrome (ORPHA:904, very frequent); Williams-Beuren syndrome (OMIM:194050, 70%)
- RECQL4 (RecQ like helicase 4): Baller-Gerold syndrome (ORPHA:1225, very frequent)
- SCNN1A (sodium channel epithelial 1 subunit alpha): Generalized pseudohypoaldosteronism type 1 (ORPHA:171876, frequent)
- STX1A (syntaxin 1A): Williams syndrome (ORPHA:904, very frequent)
- BRAF (B-Raf proto-oncogene, serine/threonine kinase): Cardiofaciocutaneous syndrome (ORPHA:1340, very frequent); Noonan syndrome 1 (OMIM:163950)
- UNC80 (unc-80 subunit of NALCN channel complex): hypotonia, infantile, with psychomotor retardation and characteristic facies 2 (OMIM:616801)
- FKBP6 (FKBP prolyl isomerase family member 6 (inactive)): Williams syndrome (ORPHA:904, very frequent)
- MAP2K1 (mitogen-activated protein kinase kinase 1): Cardiofaciocutaneous syndrome (ORPHA:1340, very frequent); Noonan syndrome 1 (OMIM:163950)
- CLIP2 (CAP-Gly domain containing linker protein 2): Williams syndrome (ORPHA:904, very frequent)
- SLC30A9 (solute carrier family 30 member 9): psychomotor regression-oculomotor apraxia-movement disorder-nephropathy syndrome (OMIM:617595, 1/1)
- FDFT1 (farnesyl-diphosphate farnesyltransferase 1): squalene synthase deficiency (OMIM:618156, 3/3)
- GTF2IRD1 (GTF2I repeat domain containing 1): Williams syndrome (ORPHA:904, very frequent)
- CD96 (CD96 molecule): C syndrome (ORPHA:1308, frequent)
- FH (fumarate hydratase): Fumaric aciduria (ORPHA:24, frequent)
- HPDL (4-hydroxyphenylpyruvate dioxygenase like): neurodevelopmental disorder with progressive spasticity and brain white matter abnormalities (OMIM:619026, 3/12)
- FOXP3 (forkhead box P3): Immune dysregulation-polyendocrinopathy-enteropathy-X-linked syndrome (ORPHA:37042, frequent)
- CARS1 (cysteinyl-tRNA synthetase 1): microcephaly, developmental delay, and brittle hair syndrome (OMIM:618891, 2/4)
- SMO (smoothened, frizzled class receptor): Hirschsprung disease (ORPHA:388, occasional)
- TMEM270 (transmembrane protein 270): Williams syndrome (ORPHA:904, very frequent)
- CSF2RB (colony stimulating factor 2 receptor subunit beta): Hereditary pulmonary alveolar proteinosis (ORPHA:264675, frequent)
- KRAS (KRas proto-oncogene, GTPase): Cardiofaciocutaneous syndrome (ORPHA:1340, very frequent)
- SMPD1 (sphingomyelin phosphodiesterase 1): Infantile neurovisceral acid sphingomyelinase deficiency (ORPHA:77292, very frequent)
- NSMCE3 (NSE3 component of SMC5/6 complex): lung disease, immunodeficiency, and chromosome breakage syndrome; (OMIM:617241, 4/4)
- MKRN3 (makorin ring finger protein 3): Prader-Willi syndrome (OMIM:176270, very frequent)
- PTPN11 (protein tyrosine phosphatase non-receptor type 11): Noonan syndrome 1 (OMIM:163950)
- ERBB2 (erb-b2 receptor tyrosine kinase 2): Hirschsprung disease (ORPHA:388, occasional)

Identifier: HP:0001531
Synonyms: Failure to thrive in first year of life; Faltering weight in infancy; Weight faltering in infancy
Parent terms: is a Failure to thrive
